GO term: mesoderm formation
Species: Danio rerio
Database: Gene Ontology annotations
Description: The process that gives rise to the mesoderm. This process pertains to the initial formation of the structure from unspecified parts.
Identifier: GO:0001707
Parent terms: is a formation of primary germ layer; part of mesoderm morphogenesis
Child terms with annotated genes: mesoderm migration involved in gastrulation (3); axial mesoderm formation (1); mesodermal cell differentiation (13); paraxial mesoderm formation (3)
Aspect: biological process
Evidence codes: IBA biological aspect of ancestor; IDA direct assay; IGI genetic interaction; IMP mutant phenotype

Genes annotated directly (8):
- tbxta (T-box transcription factor Ta): acts upstream of or within, IGI with ZFIN:ZDB-GENO-070131-1 PMID:9053309 | involved in, IBA
- msgn1 (mesogenin 1): involved in, IBA
- tll1 (tolloid-like 1): acts upstream of or within, IMP PMID:10375503
- tdgf1 (teratocarcinoma-derived growth factor 1): acts upstream of or within, IMP PMID:17692308; IGI with ZFIN:ZDB-GENO-070131-1 PMID:9053309; IMP PMID:9053309
- wnt8a (wingless-type MMTV integration site family, member 8a): acts upstream of or within, IMP PMID:15240553; IMP PMID:16216234
- acvr1ba (activin A receptor type 1Ba): acts upstream of or within, IDA PMID:16672336; IDA PMID:9012495
- foxh1 (forkhead box H1): acts upstream of or within, IMP PMID:10996071
- dand5 (DAN domain BMP antagonist family member 5): acts upstream of or within, IMP PMID:15084459

Further genes annotated to more specific terms (14):
hoxd4a erg efna5b tbx16l smad4a smad2 apela vsx1 rock2a lclat1 etv5a tal1 epha3 aggf1
